Organism: Homo sapiens
Source: ChEA3 tissue library, adipose
Content: genes co-expressed with the factor in samples of this tissue

Co-expressed genes (300):
KNDC1, LRRN4, CARNS1, BCHE, WT1, ANXA8, KLK11, EPS8L1, SERTM1, TCEAL2, BICDL1, TCEAL6, MSLN, SLC28A3, ANXA8L1, SMPD3, EPCIP, CGN, MYRF, CLDN1, ALOX15, FAM110C, ASTN1, DISP1, RPRM,
SMTNL2, RSPO1, ALDH1A2, EZR, RAET1E, DRC11, DPYS, RP11-652G5.2, SYT4, UPK1B, TGM1, CFB, CRB2, CCT7P2, OGN, LYPD6, KLK8, KLK7, ITLN2, ADGRG6, FAM153B, SLC39A8, HSD17B6, FRAS1, LSAMP,
OSR1, GATA5, VIPR2, CXADR, CYP2J2, TMEM255A, ANGPTL7, MMP24, RP11-96K14.1, UPK3B, CDH3, KCNA4, ILDR2, CGNL1, CA11, DSC3, KCNH5, NXPH2, GAS1, ODAD2, CFI, FLRT2, C19orf33, PKHD1L1, TMEM151A,
GALNT9, COL6A4P2, SLPI, MAPK15, KCTD8, PROCR, MYO5B, SCEL, IL18, PCDH20, MST1, INMT, PTN, PHYHIP, GOLGA2P7, KLK5, DAPK1, FAM153A, MUC16, SGO2, ATP5MC1P5, BBS12, PAGE4, CBLN2, ADGRD1,
IL20, CDCA7L, SUCO, CBLN4, VTN, TMEM98, MET, NELL2, RARRES1, CCL21, CLDN15, DLG2, GATA6, BCO2, SGPP2, MGARP, KLK12, DDX25, C3, DNAJC22, PRG4, EFNB3, MCTP2, TIMD4, ASPHD1,
FAM153CP, SUSD5, GJA1, MFSD2A, ITLN1, AADACL2, GRAMD1C, WNT10A, IGSF9, FLRT3, NR2F1, HEG1, PRR15, GFPT2, RAB40A, REEP1, ARNT2, CMAHP, ITGB8, PFKM, AOX1, AC090954.5, THSD4, NPNT, C4A,
BEX2, NALF1, LRP2, KCNT2, NEBL, NHERF4, PTPRZ1, DNALI1, CDK14, HHIP, FGF1, MEIS1, HNRNPA1P11, MISP, NEO1, LAMB1, SULF1, NSG1, RHPN2, GCNT1, MAMSTR, PABPC1L, CFAP46, ENTREP2, HPR,
HOOK1, ATP7B, IFT140, TOB1, PDPN, WWC1, PRLR, GSDME, PTGIS, GOLM1, GAL3ST2, HAND2, NELL1, CES5AP1, KRT8, SBSPON, DPP4, PWWP3B, EPHB6, ATP1A1, WNT2B, COLGALT2, FEM1AP2, GRB7, SPEG,
JCHAIN, WEE1, FHIP1A, ISL1, MAPK6P2, RP11-466H18.1, CDON, SGK1, GLT8D2, PKD2, ATP2B1, ROBO3, PRKCI, C1R, TIMM8AP1, CLSTN1, PIP5K1B, NPM1, TPBG, UBXN10, RP3-342P20.2, MST1R, CCBE1, PLEK2, HHIPL1,
IGHG4, IGHV1OR16-3, TNFSF14, OBSCN, LY6H, PTPRQ, SACK1H, RASSF7, LXN, C4B_2, ARHGAP18, PITPNM3, RAB38, EMB, SLC4A3, C1RL, CHD3, MSLNL, RHOU, C1QL1, CFC1B, BNC2, GPR63, DSE, C8orf88,
CSDC2, SLC6A3, SLC16A1, EPS8L2, ASIC2, PHLPP2, MINDY4, SEMA5A, TMOD2, IGFBP1, FZD7, RSPH1, CCDC74B, ARFGEF3, H6PD, SGMS2, TSPOAP1, LHFPL3, AC025335.1, FAS, CDC20P1, TSPAN5, SSX2IP, RAB11FIP3, EEF2,
NUDCD1, SIX4, HNRNPA1P33, GJA3, PRDM6, ANTXR1, SNAI2, TSPYL2, DTX3, SH3GL3, DSP, ROR2, GLI3, IPO7, FAM167A, SALL2, TLCD5, PIP5K1A, SH3BP4, PRKCA, RPL21P75, LMAN1, SMKR1, PTGS1, BAIAP2

Transcription factor: BNC1 (basonuclin zinc finger protein 1)
